incorporation
Homo sapiens, Harmonizome dataset GeneRIF Biological Term Annotations

Set type: biological term
Association: gene-biological term associations from literature-supported statements describing functions of genes
Measurement: association by literature curation

Genes (178):
MMP14 ANP32B APOBEC3H TF PSEN2 TMEM70 LPCAT2 RBMY1A1 LGALS3BP MAPT NOS3 ADRM1 RAB11FIP1 ATP5F1E F5 PTH THBS1 EEFSEC PDPN IL4 POLG HTR3B SFN SLC27A2 POLM
APOBEC3G PRKCZ PLIN3 HTR2C GPA33 CYBB NCSTN PCA3 CYP2D6 SMARCD3 VPS29 FN1 LMNA ARF6 PITPNM1 PAWR CHRNA7 PRPF31 POSTN EGFR BNIP3L CRYAB PSEN1 PPIA UCHL5
PRPF6 ETF1 SNCA CXCL12 CLTC CENPA NKX6-1 IGF1 MOV10 PTN PRAM1 DUSP3 STX1A COL1A1 MBTPS1 POLI MTHFR CXCL8 CSF3R PPARG BRAF MAOA BCHE MYOC TRPC1
HPX TNFSF18 AGTR1 APOA1 RBPJ PRP4K APH1A BCS1L DNMT1 DAXX SLC5A7 VAPA TAF4 RAB14 BST2 HGF PMEL CYTH3 KLF5 POLN CLEC1B FOXA2 FGG TNC RBMXL2
GJA1 ATP7B IAPP POLL NFU1 CBX1 MPO BRD8 PTPN6 HLA-B TFRC PXN GNE VAPB TRPM7 H4C16 WASHC5 GFAP S100A7A PDCD4 AGO2 GOLPH3 SNAP25 IL13 CLCN4
FGA CHEK2 SECISBP2 TNNT1 APH1B POLB CRP F3 EP400 H2AZ1 APP AP3B1 MAPK1 FCGR2A HTR2A TLE4 PDCD6IP TP53 F10 MALSU1 AGT GPX1 TRPV1 POLH NUDT1
ERBB2 SQSTM1 APOA2 JUN CD40LG CD34 MRPL14 LGALS1 SMARCA5 ACTB RFK PTEN CD4 TNFRSF9 RPL13A TMSB4X PKP3 RPA1 F2 POLK MTOR NR4A1 TAF4B TTR QSOX1
HAMP GP1BA CP
